Organism: Schizosaccharomyces pombe
Source: Gene Ontology annotations
Aspect: biological process
Evidence codes: IDA direct assay; IEA electronic annotation; ISO sequence orthology; ISS sequence or structural similarity; NAS non-traceable author statement; TAS traceable author statement

Genes annotated directly (11):
- eft201 (translation elongation factor 2 eft201): involved in, TAS PMID:9099890; ISO
- tef103 (translation elongation factor EF-1 alpha Ef1a-c): involved in, IDA PMID:3214489; IEA
- rpp201 (ribosomal protein P2): involved in, IEA; ISO
- efm6 (methyltransferase): involved in, ISS
- tef102 (translation elongation factor EF-1 alpha Ef1a-b): involved in, IDA PMID:3214489; IEA
- rpp203 (ribosomal protein P2): involved in, IEA; ISO
- rpp202 (ribosomal protein P2): involved in, IEA; ISO
- SPOM_SPAC29A4.02C (translation elongation factor EF-1 gamma subunit): involved in, IDA PMID:3214489
- SPOM_SPCC1183.02 (glutathione S-transferase): involved in, ISS
- tef101 (translation elongation factor EF-1 alpha Ef1a-a): involved in, IDA PMID:3214489; IEA
- eft202 (translation elongation factor 2 eft202): involved in, TAS PMID:9099890; ISO

Genes annotated directly: involved in, NAS (9):
efm3, rps1701, rps1702, rps21, rps2401, rps2402, rps801, rps802, zuo1

Genes annotated directly: involved in, ISO (10):
tif51, tef5, rpp101, gcn20, tef3, rpp102, SPBC460.02c, rpp103, rpp0, tif512

Further genes annotated to more specific terms (14):
- rqc2 (ribosome quality control complex subunit Rqc2)
- dom34 (translation release factor eRF1 family protein)
- SPOM_SPBC18H10.09 (zf-CHY type zinc finger protein)
- hbs1 (translation release factor complex GTPase subunit)
- hel2 (ubiquitin-protein ligase E3)
- SPOM_SPAC2F3.16 (ubiquitin-protein ligase E3)
- rqt3 (CUE domain-containing protein Cue3)
- SPOM_SPBC15D4.13C (ASCC1 family protein)
- rqc1 (protein Rqc1)
- rqt2 (ATP-dependent RNA helicase)
- rkr1 (ubiquitin-protein ligase E3)
- pth2 (aminoacyl-tRNA hydrolase)
- rqt4 (transcription coactivator Rqt4)
- cpc2 (40S ribosomal protein RACK1)

GO term: cytoplasmic translational elongation
The successive addition of amino acid residues to a nascent polypeptide chain during protein biosynthesis in the cytoplasm.
Identifier: GO:0002182
Parent terms: is a translational elongation; part of cytoplasmic translation
Child terms with annotated genes: rescue of stalled cytosolic ribosome (14); CAT tailing (1)
